# GO0071229 cellular response to acid

Organism: Mus musculus
Source: miEAA, miRWalk GO mature

microRNAs (2):
- mmu-miR-124-3p
- mmu-miR-362-5p
